Organism: Homo sapiens
Source: Harmonizome dataset CTD Gene-Chemical Interactions
Set type: chemical
Association: gene-chemical associations by manual literature curation
Measurement: association by literature curation

Genes (7):
CYP2C8, CHRM3, SLC22A2, ABCB11, CES2, CHRM2, DRD2

Gene set: oxybutynin
An acetylenic compound that has formula C22H31NO3. (Chemical Entities of Biological Interest Ontology, CHEBI_7856)
Link: http://ctdbase.org/detail.go?type=chem&acc=C005419
